Phenotype: abnormal heart septum morphology
Species: Mus musculus
Database: Mouse Genome Informatics, Mammalian Phenotype annotations of single-gene genotypes
Description: any structural anomaly of the thin membranous structure between the two heart atria, the atria and the ventricles, or the thick muscular structure between the two heart ventricles
Identifier: MP:0006113
Synonyms: abnormal heart septa morphology
Parent terms: is a abnormal heart morphology
Child terms with annotated genes: abnormal interventricular septum morphology (390); abnormal interatrial septum morphology (118); abnormal atrioventricular septum morphology (130); abnormal aorticopulmonary septum morphology (85)
Further genes annotated only to more specific terms: 453

Genes whose perturbation gives this phenotype (19):
- Pdgfra (platelet derived growth factor receptor, alpha polypeptide): Pdgfra<tm10(Pdgfra/tor)Sor>/Pdgfra<tm10(Pdgfra/tor)Sor> PMID:12748302
- Hey2 (hairy/enhancer-of-split related with YRPW motif 2): Hey2<tm1Mtc>/Hey2<tm1Mtc> PMID:16242143
- Nkx2-5 (NK2 homeobox 5): Nkx2-5<tm4Rph>/Nkx2-5<+> PMID:11073884
- Hand1 (heart and neural crest derivatives expressed 1): Hand1<tm2(Hand1)Abfi>/Hand1<tm2(Hand1)Abfi> PMID:20737509
- Csrp3 (cysteine and glycine-rich protein 3): Csrp3<tm1.1Rkn>/Csrp3<+> PMID:20044516; Csrp3<tm1.1Rkn>/Csrp3<tm1.1Rkn> PMID:20044516
- Igf2 (insulin-like growth factor 2): Igf2<tm1Rob>/Igf2<+> PMID:9389646
- Mosmo (modulator of smoothened): Mosmo<em1Rroh>/Mosmo<em1Rroh> PMID:34486668
- Tgfb2 (transforming growth factor, beta 2): Tgfb2<tm1Doe>/Tgfb2<tm1Doe> PMID:11390347
- Col1a1 (collagen, type I, alpha 1): Col1a1<Aga2>/Col1a1<+> PMID:22589248
- Ptpn11 (protein tyrosine phosphatase, non-receptor type 11): Ptpn11<tm1.1Ics>/Ptpn11<+> PMID:25288766
- Akap12 (A kinase anchor protein 12): Akap12<Gt(XE450)Byg>/Akap12<Gt(XE450)Byg> PMID:24058627
- Ntrk3 (neurotrophic tyrosine kinase, receptor, type 3): Ntrk3<tm1Par>/Ntrk3<tm1Par> PMID:9405689
- Megf8 (multiple EGF-like-domains 8): Megf8<hlb611>/Megf8<hlb611> PMID:34486668
- Rap1gds1 (RAP1, GTP-GDP dissociation stimulator 1): Rap1gds1<tm1Ytk>/Rap1gds1<tm1Ytk> PMID:10793158
- Nipbl (NIPBL cohesin loading factor): Nipbl<Gt(RRS564)Byg>/Nipbl<+> PMID:19763162
- Scn8a (sodium channel, voltage-gated, type VIII, alpha): Scn8a<dmu>/Scn8a<dmu> PMID:11532991
- Cfc1 (cryptic, EGF-CFC family member 1): Cfc1<tm1Cbm>/Cfc1<tm1Cbm> PMID:10574770
- Pepd (peptidase D): Pepd<dal>/Pepd<dal> PMID:21472842
- Pcnt (pericentrin (kendrin)): Pcnt<Gt(RRU388)Byg>/Pcnt<Gt(RRU388)Byg> PMID:25220058
